protein/peptide modification: increased (Calcofluor White)
Saccharomyces cerevisiae S288C, Saccharomyces Genome Database phenotype annotations

Parent terms: is a protein/peptide modification: increased

Genes whose perturbation gives this phenotype (2):
- SEC59 (dolichol kinase): conditional, classical genetics, permissive temperature (28°C), large increase in dual phosphorylation of Slt2p at 1hr in response to calcofluor white relative to a PMID:17397129
- DPM1 (dolichyl-phosphate beta-D-mannosyltransferase): conditional, classical genetics, permissive temperature (28°C), large increase in dual phosphorylation of Slt2p at 1hr in response to calcofluor white relative to a PMID:17397129
